GO term: glucose mediated signaling pathway
Species: Xenopus tropicalis
Database: Gene Ontology annotations
Description: The process in which a change in the level of mono- and disaccharide glucose trigger the expression of genes controlling metabolic and developmental processes.
Identifier: GO:0010255
Synonyms: glucose mediated signalling
Parent terms: is a hexose mediated signaling; part of cellular response to glucose stimulus
Aspect: biological process
Evidence codes: IEA electronic annotation

Genes annotated directly (1):
- usf1 (upstream transcription factor 1): acts upstream of or within, IEA
